# forebrain midbrain boundary neural rod

Organism: Danio rerio
Source: Alliance of Genome Resources curated wild-type expression
Aspect: zebrafish anatomy

Portion of anterior neural rod that gives rise to the forebrain midbrain boundary neural tube.

Genes expressed here (8):
- epha7 (eph receptor A7): (Segmentation:5-9 somites, RNA in situ) PMID:8806819; (Segmentation:10-13 somites, RNA in situ) PMID:8806819
- wnt8b (wingless-type MMTV integration site family, member 8b): (Segmentation:10-13 somites, RNA in situ) PMID:16854974
- pax6a (paired box 6a): (Segmentation:5-9 somites, RNA in situ) PMID:7946344
- rspo2 (R-spondin 2): (Segmentation:5-9 somites, RNA in situ) PMID:25448983
- tpbg1b (trophoblast glycoprotein 1b): (Segmentation:10-13 somites, RNA in situ) PMID:22100263
- her4.1 (hairy-related 4, tandem duplicate 1): (Segmentation:5-9 somites, RNA in situ) PMID:19084503
- her8a (hairy-related 8a): (Segmentation:5-9 somites, RNA in situ) PMID:21541299
- nkx2.2a (NK2 homeobox 2a): (Segmentation:5-9 somites, RNA in situ) PMID:7600991

Identifier: ZFA:0007033
Synonyms: diencephalic-mesencephalic boundary neural rod
Parent terms: is a anatomical entity; is a anatomical line; part of anterior neural rod
